Kinase: SRPK2 (SRSF protein kinase 2)
Species: Homo sapiens
Database: KEA3, PIPs library
Content: binding partners predicted by PIPs

Interacting proteins (9):
PDGFRB, DOK1, PSMB9, GGA3, STUB1, CCNB1, YWHAB, WIPF2, HGS
